Organism: Macaca mulatta
Source: Gene Ontology annotations
Aspect: cellular component
Evidence codes: IBA biological aspect of ancestor; IEA electronic annotation

Genes annotated directly (3):
- DNAJC19 (DnaJ heat shock protein family (Hsp40) member C19): part of, IEA
- MPC1L (mitochondrial pyruvate carrier 1 like): part of, IEA
- MPC2 (mitochondrial pyruvate carrier 2): part of, IBA; IEA

Further genes annotated to more specific terms (46):
ACAD9 AFG3L2 AGK APOO APOOL CHCHD10 CHCHD3 CHCHD6 COA1 CORO7 DNAJC11 DNAJC15 ECSIT F7HB91 G7NMJ0 GRPEL1 GRPEL2 IMMP1L IMMP2L IMMT MCU MCUB MICU1 MICU2 MICU3
NDUFAF1 PDSS1 PDSS2 PHB1 PHB2 ROMO1 SLC11A1 SMDT1 SPG7 TIMM10 TIMM10B TIMM17A TIMM17B TIMM21 TIMM22 TIMM23 TIMM29 TIMM44 TIMM50 TMEM126B TMEM186

GO term: inner mitochondrial membrane protein complex
Any protein complex that is part of the inner mitochondrial membrane.
Identifier: GO:0098800
Parent terms: is a membrane protein complex; is a mitochondrial protein-containing complex; part of mitochondrial inner membrane
Child terms with annotated genes: PAM complex, Tim23 associated import motor (6); TIM23 mitochondrial import inner membrane translocase complex (14); m-AAA complex (2); heterotetrameric polyprenyl diphosphate synthase complex (2); mitochondrial prohibitin complex (2); mitochondrial inner membrane peptidase complex (2); TIM22 mitochondrial import inner membrane insertion complex (5); MICOS complex (7); MIB complex (1); mitochondrial complex I intermediate assembly complex (6); uniplex complex (6); mitochondrial pyruvate carrier complex (1)
